# inner kinetochore

Organism: Schizosaccharomyces pombe
Source: Gene Ontology annotations
Aspect: cellular component
Evidence codes: IBA biological aspect of ancestor; IDA direct assay; TAS traceable author statement

The region of a kinetochore closest to centromeric DNA which contains many CENP proteins organized in various subcomplexes including CENP-C, CENP-LN, CENP-HIKM, CENP-OPQUR and CENP-TWSX, but excluding the CENP-A containing heterochromatin.

Genes annotated directly (10):
- fta2 (CENP-P family protein Fta2): part of, IDA PMID:16855021; IDA (existence overlaps mitotic M phase) PMID:36705602
- mis12 (MIS12/MIND complex Mis12): part of, IDA PMID:10398680
- sim4 (kinetochore protein sim4): part of, IDA PMID:12719471
- ark1 (aurora kinase): part of, IDA (existence overlaps mitotic metaphase) PMID:21920317
- par1 (serine/threonine protein phosphatase PP2A regulatory subunit B-56 Par1): part of, IDA (existence overlaps meiosis I cell cycle phase) PMID:16541025
- cnp20 (centromere receptor protein cnp20): part of, IDA PMID:26275423; IDA (existence overlaps mitotic M phase) PMID:36705602
- mis6 (centromere connector protein mis6): part of, IDA PMID:9230309; IBA
- mis14 (MIS12/MIND complex Mis14/Nsl1): part of, TAS PMID:15908586
- fta7 (kinetochore protein fta7): part of, IDA (existence overlaps mitotic M phase) PMID:36705602; IBA
- sgo1 (shugoshin Sgo1): part of, IDA (existence overlaps meiotic metaphase I) PMID:14972679

Further genes annotated to more specific terms (8):
cnl2, fta1, fta3, fta4, fta6, mal2, mis15, mis17

Identifier: GO:0000939
Synonyms: condensed chromosome inner kinetochore; condensed nuclear chromosome inner kinetochore; inner kinetochore of condensed chromosome; inner kinetochore of condensed nuclear chromosome
Parent terms: is a protein-containing complex; part of kinetochore
Child terms with annotated genes: Mis6-Sim4 complex (12)
